Organism: Homo sapiens
Source: miEAA, miRTarBase mature

microRNAs (77):
hsa-miR-100-3p hsa-miR-1279 hsa-miR-129-5p hsa-miR-1305 hsa-miR-130b-3p hsa-miR-135a-5p hsa-miR-17-5p hsa-miR-2355-3p hsa-miR-2681-5p hsa-miR-3152-5p hsa-miR-3161 hsa-miR-32-3p hsa-miR-335-5p hsa-miR-338-5p hsa-miR-371a-5p hsa-miR-371b-5p hsa-miR-372-5p hsa-miR-373-5p hsa-miR-376c-3p hsa-miR-3926 hsa-miR-3973 hsa-miR-409-5p hsa-miR-4280 hsa-miR-4312 hsa-miR-4433a-5p
hsa-miR-4433b-5p hsa-miR-4646-3p hsa-miR-4659a-5p hsa-miR-4659b-5p hsa-miR-4686 hsa-miR-4774-3p hsa-miR-4776-3p hsa-miR-493-3p hsa-miR-5007-3p hsa-miR-5189-3p hsa-miR-5197-5p hsa-miR-520g-3p hsa-miR-520h hsa-miR-548a-5p hsa-miR-548ab hsa-miR-548ad-5p hsa-miR-548ae-5p hsa-miR-548ak hsa-miR-548am-5p hsa-miR-548ap-5p hsa-miR-548aq-5p hsa-miR-548ar-5p hsa-miR-548as-5p hsa-miR-548au-5p hsa-miR-548ay-5p
hsa-miR-548b-5p hsa-miR-548bb-5p hsa-miR-548c-5p hsa-miR-548d-5p hsa-miR-548h-5p hsa-miR-548i hsa-miR-548j-5p hsa-miR-548o-5p hsa-miR-548s hsa-miR-548w hsa-miR-548y hsa-miR-559 hsa-miR-5590-5p hsa-miR-561-3p hsa-miR-5680 hsa-miR-607 hsa-miR-6072 hsa-miR-616-5p hsa-miR-630 hsa-miR-643 hsa-miR-664a-3p hsa-miR-676-3p hsa-miR-6818-3p hsa-miR-6828-3p hsa-miR-6891-3p
hsa-miR-767-3p hsa-miR-93-5p

microRNA set: VLDLR
